Organism: Homo sapiens
Source: miEAA, NPInter mature

microRNAs (48):
- hsa-miR-106a-3p
- hsa-miR-139-3p
- hsa-miR-577
- hsa-miR-493-3p
- hsa-miR-409-3p
- hsa-miR-450b-3p
- hsa-miR-641
- hsa-miR-2052
- hsa-miR-185-3p
- hsa-miR-548k
- hsa-miR-890
- hsa-miR-1255b-5p
- hsa-miR-1255a
- hsa-miR-570-3p
- hsa-miR-513a-3p
- hsa-miR-137-3p
- hsa-miR-10b-3p
- hsa-miR-96-3p
- hsa-miR-2054
- hsa-miR-412-3p
- hsa-miR-505-3p
- hsa-miR-3145-3p
- hsa-miR-32-3p
- hsa-miR-380-3p
- hsa-miR-10a-3p
- hsa-miR-135b-3p
- hsa-miR-374a-3p
- hsa-miR-26a-2-3p
- hsa-miR-655-3p
- hsa-miR-545-3p
- hsa-miR-548c-3p
- hsa-miR-4328
- hsa-miR-485-3p
- hsa-miR-4289
- hsa-miR-3142
- hsa-miR-1297
- hsa-miR-33b-3p
- hsa-miR-297
- hsa-miR-374b-3p
- hsa-miR-26b-3p
- hsa-miR-379-3p
- hsa-miR-466
- hsa-miR-144-3p
- hsa-miR-586
- hsa-miR-448
- hsa-miR-4282
- hsa-miR-891a-5p
- hsa-miR-411-3p

microRNA set: KAL1
